# NONMMUG016557

Organism: Mus musculus
Source: miEAA, NPInter mature

microRNAs (21):
mmu-miR-1193-3p mmu-miR-146a-5p mmu-miR-146b-5p mmu-miR-147-3p mmu-miR-184-3p mmu-miR-190a-5p mmu-miR-190b-5p mmu-miR-210-3p mmu-miR-217-5p mmu-miR-296-5p mmu-miR-323-3p mmu-miR-33-5p mmu-miR-335-5p mmu-miR-379-5p mmu-miR-381-3p mmu-miR-5129-3p mmu-miR-539-3p mmu-miR-543-3p mmu-miR-544-5p mmu-miR-670-3p mmu-miR-877-5p
